Organism: Homo sapiens
Source: Harmonizome dataset HMDB Metabolites of Enzymes
Set type: metabolite
Association: protein-metabolite associations by manual literature curation
Measurement: association by literature curation

Genes (26):
LIPF P4HB PNLIPRP1 MOGAT3 PNPLA3 PNLIPRP3 GPAT3 MOGAT2 LIPG APOC2 CES1 PLB1 PNPLA4 PNLIP DGAT2 MOGAT1 LIPE LPL MTTP PLIN4 PNLIPRP2 PNPLA2 LIPC MGLL DGAT1
CEL

Gene set: TG(18:1(11Z)/18:0/18:1(11Z))[iso3]
Link: http://www.hmdb.ca/metabolites/HMDB10445
